microRNA set: RTL3
Species: Homo sapiens
Database: miEAA, miRTarBase mature

microRNAs (1):
- hsa-miR-148b-3p
